# Tgif2 (TGFB-induced factor homeobox 2)

Organism: Mus musculus
Source: DoRothEA
Confidence scale: A (highest, curated) to E (lowest, predicted from motifs or co-expression)

Confidence C, negative mode of regulation (19):
- Dpagt1 (dolichyl-phosphate N-acetylglucosaminephosphotransferase 1)
- Eeig1 (estrogen-induced osteoclastogenesis regulator 1)
- Nfkb2 (nuclear factor of kappa light polypeptide gene enhancer in B cells 2, p49/p100)
- Ogfr (opioid growth factor receptor)
- Msh6 (mutS homolog 6)
- Coq8a (coenzyme Q8A)
- Rpl3 (ribosomal protein L3)
- Hmgxb3 (HMG box domain containing 3)
- Tcirg1 (T cell, immune regulator 1, ATPase, H+ transporting, lysosomal V0 protein A3)
- Prr3 (proline-rich polypeptide 3)
- Asxl1 (ASXL transcriptional regulator 1)
- Akap1 (A kinase anchor protein 1)
- Smox (spermine oxidase)
- Ist1 (IST1 factor associated with ESCRT-III)
- Ahcy (S-adenosylhomocysteine hydrolase)
- Zbtb2 (zinc finger and BTB domain containing 2)
- Zscan2 (zinc finger and SCAN domain containing 2)
- Septin9 (septin 9)
- Nelfa (negative elongation factor complex member A, Whsc2)
